prednisolone pharmacodynamics pathway
Rattus norvegicus, Rat Genome Database Pathway Ontology annotations

The pathway of prednisolone-target interaction and of the biochemical or physiological responses to drug. used to treat a wide range of inflammatory and autoimmune conditions, and also allergic reactions. Genetic variations can cause differences in the response of the organism to the drug.

Identifier: PW:0002487
Parent terms: is a prednisolone drug pathway
Evidence codes: ISO sequence orthology

Genes annotated directly (2):
- Nr3c1 (nuclear receptor subfamily 3, group C, member 1): ISO from SMPDB
- Hsp90aa1 (heat shock protein 90 alpha family class A member 1): ISO from SMPDB
